Gene set: Abnormal Visceral Yolk Sac Morphology MP:0001718
Species: Mus musculus
Database: Enrichr library MGI Mammalian Phenotype Level 4 2024
Set type: genes associated with a phenotype
Resource: http://www.informatics.jax.org/

Genes (106):
Pgap2 Eng Nkx2-5 Mrtfb Arl8b S1pr1 Cdh2 Ccnf Yap1 Ago2 Foxf1 Sec23a Qki Glmn Klf6 Fgg Slc8a1 Tsix Acvrl1 Brca2 Ptpn11 Atp7a Ptbp1 Col5a1 Fzd5
Cul4b Apex1 Atp1b1 Uqcc3 Gata4 Isyna1 Nr6a1 Adm Smad5 Psmg1 Supt20 Alg10 Angptl6 Nsmce2 Got2 Ubr5 F2 Dnajc8 Hand1 Tgfb1 Ubp1 Sec24b Hsd17b12 Dll4 Fgfr1
Bcas3 Rb1cc1 Apela Opa1 Arid1a Pagr1a Bap1 Adam10 Foxo1 Gna13 Kdm8 Otx2 Txnrd1 Tjp1 Has2 F5 Sptan1 Pigq Mib1 Setd5 Lefty2 Ppp3r1 Tbx20 Nog Setd2
Tgfbr1 Mecr Fosl1 Ndufs7 Wnk1 Chm Ctsl Ihh Myl7 Fn1 Bmp4 Krit1 Stk11 Pnpla6 Phgdh Pigl Tmem100 Mtap Ldb1 Etv6 Hus1 Rev3l Pak4 Crb2 Itgb8
Myc Piga Rad9a Tfpi Vcan Arnt
